AP1G1 (Homo sapiens): relations recorded in curated interaction databases

AP1G1 interacts with AAGAB (IntAct/BioGRID) [PMID 26186194, 28514442, 32296183, 33961781]; AARS1 (BioGRID) [PMID 35831314]; AFTPH (BioGRID) [PMID 15758025]; AGR2 (BioGRID) [PMID 30575818]; AHCY (IntAct) [PMID 28877994]; AIMP2 (BioGRID) [PMID 35831314]; AKT2 (BioGRID) [PMID 35271311]; AMPH (BioGRID) [PMID 14973137]; AP1AR (BIND/HPRD) [PMID 15775984]; AP1B1 (IntAct/BioGRID/HPRD) [PMID 7593184, 9733768, 10535737, 10747088, 11106728, 11409905 and 5 more]; AP1G2 (BioGRID) [PMID 35831314]; AP1M1 (BioGRID/HPRD) [PMID 7593184, 10535737, 10747088, 11106728, 22939629, 26344197 and 1 more]; AP1M2 (IntAct/BioGRID/HPRD) [PMID 10535737, 26186194, 26344197, 28514442, 33961781, 35831314]; AP1S1 (BIND/IntAct/BioGRID/HPRD) [PMID 7593184, 9733768, 10535737, 10747088, 15469849, 15758025 and 3 more]; AP1S2 (IntAct/BioGRID/HPRD) [PMID 9733768, 22939629, 25416956, 26344197, 26496610, 28514442 and 2 more]; AP1S3 (BioGRID) [PMID 33961781]; AP2A1 (HPRD) [PMID 11331585]; AP2B1 (BioGRID) [PMID 26344197, 33961781, 34079125]; AP2M1 (IntAct/BioGRID) [PMID 7593184, 10747088, 26186194, 28514442, 33961781]; AP2S1 (BioGRID) [PMID 7593184]; AP3D1 (HPRD) [PMID 11331585]; ARF1 (BioGRID/HPRD) [PMID 11926829]; ARF6 (BioGRID) [PMID 16413285]; ARFRP1 (BioGRID) [PMID 23326640]; ARHGAP1 (BioGRID) [PMID 35831314].
AP1G1 interacts with ARHGAP18 (BioGRID) [PMID 35271311]; ARHGAP24 (BioGRID) [PMID 36168627]; ASB10 (BioGRID) [PMID 24337577]; ATG9A (BioGRID) [PMID 34369648]; ATXN1 (IntAct) [PMID 32814053]; BAALC (BioGRID) [PMID 26050649]; BICD1 (IntAct) [PMID 17139249]; BST2 (IntAct) [PMID 24843023]; C9orf78 (BioGRID) [PMID 35241646]; CALY (IntAct) [PMID 16595675]; CAP2 (BioGRID) [PMID 35831314]; CCDC91 (BioGRID) [PMID 12808037]; CCNF (BioGRID) [PMID 36114006]; CFTR (IntAct) [PMID 36012204]; CLINT1 (BioGRID/HPRD) [PMID 12429846, 12538641, 15758025]; CLTA (BioGRID) [PMID 35271311]; CLTB (BioGRID) [PMID 35271311]; CLTC (BioGRID/HPRD) [PMID 11387476, 11451993, 17052248, 21411634]; COLGALT1 (BioGRID) [PMID 35831314]; COMT (BioGRID) [PMID 33961781]; CORO7 (BioGRID) [PMID 16905771]; CREB1 (BioGRID) [PMID 35831314]; CTTN (IntAct) [PMID 28877994]; CUL4A (BioGRID) [PMID 32235678]; DCPS (BioGRID) [PMID 26344197].
AP1G1 interacts with DNAJC13 (BioGRID) [PMID 26344197]; DNER (HPRD) [PMID 11950833]; DVL2 (BioGRID) [PMID 36398662]; EFTUD2 (BioGRID) [PMID 28515276]; EGFR (BioGRID) [PMID 23956138, 24797263]; EP300 (BioGRID) [PMID 33742100]; EPS15 (BioGRID) [PMID 15758025, 18524853]; ESR1 (IntAct/BioGRID) [PMID 31527615]; ESR2 (BioGRID) [PMID 29509190]; FBXO32 (BioGRID) [PMID 29142217]; FBXW7 (BioGRID) [PMID 33658012]; FKBP4 (BioGRID) [PMID 35831314]; FLNB (BioGRID) [PMID 26344197]; FSCN1 (BioGRID) [PMID 31298480]; GBE1 (BioGRID) [PMID 35831314]; GDA (BioGRID) [PMID 26344197]; GGA1 (BioGRID) [PMID 12215646, 14973137]; GGA2 (BioGRID) [PMID 12215646]; GGA3 (BioGRID) [PMID 12215646]; GOLPH3 (BioGRID) [PMID 35831314]; GPRASP2 (BioGRID) [PMID 24778252]; GTSE1 (IntAct/BioGRID) [PMID 26496610]; HEATR5B (BioGRID) [PMID 15758025]; HNRNPA2B1 (BioGRID) [PMID 35271311]; HSPA1A (BioGRID) [PMID 32687490].
AP1G1 interacts with HSPA1B (BioGRID) [PMID 32687490]; HSPA7 (BioGRID) [PMID 32687490]; HSPA8 (BioGRID) [PMID 32687490]; IFITM1 (BioGRID) [PMID 34709727]; INPP4B (BioGRID) [PMID 35831314]; JUN (BioGRID) [PMID 17538020]; KIF13A (BioGRID/HPRD) [PMID 11106728]; LAMTOR1 (BioGRID) [PMID 34079125]; LMBR1L (BioGRID) [PMID 31073040]; M6PR (HPRD) [PMID 11106728]; MAP1A (BioGRID/HPRD) [PMID 10747088, 11418592]; MAPT (IntAct) [PMID 35063084]; MKI67 (IntAct/BioGRID) [PMID 26949251]; MSH2 (BioGRID) [PMID 35831314]; MYC (BioGRID) [PMID 29467282]; NAPA (IntAct) [PMID 28877994]; NAPG (IntAct) [PMID 28877994]; NECAP1 (BioGRID) [PMID 14665628, 14973137]; NECAP2 (BioGRID) [PMID 14665628, 26186194, 33961781]; NHLRC2 (BioGRID) [PMID 35831314]; NPC1 (BioGRID) [PMID 33144569]; NPM3 (BioGRID) [PMID 22863883]; NTRK1 (BioGRID) [PMID 25921289]; OCRL (IntAct) [PMID 25107275]; OSBPL11 (BioGRID) [PMID 22863883].
AP1G1 interacts with PACS1 (IntAct/HPRD) [PMID 11331585, 16977309]; PAFAH1B1 (BioGRID) [PMID 26344197]; PASK (BioGRID) [PMID 24778252]; PHGDH (IntAct) [PMID 28877994]; PLEKHA4 (BioGRID) [PMID 31091453]; PLEKHA7 (IntAct) [PMID 28877994]; POTEB3 (IntAct/BioGRID) [PMID 28514442]; POTEG (BioGRID) [PMID 33961781]; PPP6R2 (IntAct/BioGRID) [PMID 28514442, 33961781]; PRKAB1 (BioGRID) [PMID 26344197]; PRKAR1A (IntAct/BioGRID) [PMID 31980649]; PRKN (BioGRID) [PMID 35256949, 35509820]; PRRC1 (BioGRID) [PMID 22863883]; PSEN2 (BioGRID) [PMID 27293189]; PYGB (BioGRID) [PMID 35831314]; RAB14 (IntAct) [PMID 16962593]; RAB1A (BioGRID) [PMID 35831314]; RAB5A (IntAct/BioGRID) [PMID 31980649]; RABEP1 (IntAct/BioGRID/HPRD) [PMID 10747088, 11387476, 12042876, 12505986, 14665628, 14973137]; RABGEF1 (HPRD) [PMID 15143060]; RAD51AP1 (HPRD) [PMID 14665628]; RELA (BioGRID) [PMID 27609421]; RPN1 (IntAct) [PMID 28877994]; RPRD1B (IntAct) [PMID 28877994]; RPSA (IntAct) [PMID 28877994].
AP1G1 interacts with RRBP1 (IntAct) [PMID 28877994]; RSPRY1 (IntAct) [PMID 28877994]; SAFB (IntAct) [PMID 28877994]; SDC4 (IntAct) [PMID 28877994]; SEC13 (IntAct) [PMID 28877994]; SEC23A (IntAct) [PMID 28877994]; SEC23B (IntAct) [PMID 28877994]; SEC24C (IntAct) [PMID 28877994]; SEH1L (IntAct) [PMID 28877994]; SEMA7A (IntAct) [PMID 28877994]; SENP3 (BioGRID) [PMID 26511642]; SEPHS1 (IntAct) [PMID 28877994]; SEPTIN2 (IntAct) [PMID 28877994]; SEPTIN7 (IntAct) [PMID 28877994]; SERPINH1 (IntAct) [PMID 28877994]; SET (IntAct) [PMID 28877994]; SETD1A (IntAct) [PMID 28877994]; SF1 (IntAct) [PMID 28877994]; SFPQ (IntAct) [PMID 28877994]; SGF29 (IntAct) [PMID 28877994]; SGTA (IntAct) [PMID 28877994]; SH3GL1 (IntAct) [PMID 28877994]; SH3KBP1 (IntAct) [PMID 28877994]; SHKBP1 (IntAct) [PMID 28877994]; SIPA1L3 (IntAct) [PMID 28877994].
AP1G1 interacts with SLBP (IntAct) [PMID 28877994]; SMAD4 (BioGRID) [PMID 31932471]; SMAP2 (BioGRID) [PMID 29395067]; SMN1 (IntAct) [PMID 28877994]; SMN2 (IntAct) [PMID 28877994]; SMTN (IntAct) [PMID 28877994]; SNRNP70 (IntAct) [PMID 28877994]; SNW1 (IntAct/BioGRID) [PMID 28877994, 35831314]; SNX9 (IntAct/BioGRID) [PMID 15758025, 28877994]; SORBS1 (IntAct) [PMID 28877994]; SORBS2 (IntAct) [PMID 28877994]; SPATA33 (BioGRID) [PMID 33961781]; SPINT1 (IntAct) [PMID 28877994]; SPTAN1 (IntAct) [PMID 28877994]; SPTB (HPRD) [PMID 10477754]; SPTBN1 (IntAct) [PMID 28877994]; SQSTM1 (IntAct) [PMID 28877994]; SRC (IntAct) [PMID 28877994]; SRRM2 (IntAct) [PMID 28877994]; SRRT (IntAct) [PMID 28877994]; SSR1 (IntAct) [PMID 28877994]; STAU1 (BioGRID) [PMID 30948266]; STIP1 (BioGRID) [PMID 33239621]; STOML2 (IntAct) [PMID 28877994]; STON2 (IntAct) [PMID 28877994].
AP1G1 interacts with SYNRG (BioGRID/HPRD) [PMID 10747088, 10814529, 12042876, 15758025]; SYP (BioGRID/HPRD) [PMID 12498786]; TARDBP (BioGRID) [PMID 35831314]; TGOLN2 (IntAct/BioGRID) [PMID 29568061]; TIPARP (BioGRID) [PMID 35439318]; TNFRSF1B (BioGRID) [PMID 33961781]; TP53 (BioGRID) [PMID 32807901]; TRIM28 (BioGRID) [PMID 29955894]; TRIM67 (BioGRID) [PMID 36215168]; TRIP10 (BioGRID) [PMID 22863883]; TRMT6 (BioGRID) [PMID 35831314]; TUFM (BioGRID) [PMID 35831314]; UBA1 (BioGRID) [PMID 26344197, 35831314]; UBL7 (IntAct/BioGRID) [PMID 25416956, 32296183]; UNK (BioGRID) [PMID 25737280]; VCP (BioGRID) [PMID 29540532]; XPO1 (BioGRID) [PMID 26673895]; ZNF512B (BIND/IntAct/BioGRID) [PMID 15231748]; ZNF746 (BioGRID) [PMID 25315684].
AP1G1 is in a complex with AP1AR (CORUM) [PMID 15775984]; AP1B1 (IntAct/CORUM) [PMID 9733768, 10611976, 14681455, 15775984, 17186471, 19057675 and 4 more]; AP1G2 (CORUM) [PMID 9733768, 15775984]; AP1M1 (IntAct/CORUM) [PMID 9733768, 10611976, 14681455, 15775984, 17186471, 19057675 and 3 more]; AP1M2 (IntAct/CORUM) [PMID 9733768, 10611976, 14681455, 15775984, 23247405, 25387275 and 1 more]; AP1S1 (IntAct/CORUM) [PMID 9733768, 10611976, 14681455, 15775984, 19057675, 23247405 and 2 more]; AP1S2 (IntAct/CORUM) [PMID 9733768, 10611976, 14681455, 15775984, 17186471, 23247405 and 1 more]; AP1S3 (IntAct/CORUM) [PMID 9733768, 10611976, 14681455, 15775984, 23247405, 24791904 and 1 more]; FURIN (CORUM) [PMID 11331585]; PACS1 (CORUM) [PMID 11331585]; RABEP1 (CORUM) [PMID 11872161].